Cellular Response to Heat (GO:0034605)
Homo sapiens, Enrichr library GO Biological Process 2026

Set type: genes annotated to a Gene Ontology biological process
Resource: http://www.geneontology.org/

Genes (40):
- THBS1 (thrombospondin 1)
- DAXX (death domain associated protein)
- TCIM (transcriptional and immune response regulator)
- DHX36 (DEAH-box helicase 36)
- DNAJB1 (DnaJ heat shock protein family (Hsp40) member B1)
- STUB1 (STIP1 homology and U-box containing protein 1)
- TPR (translocated promoter region, nuclear basket protein)
- HSPA1A (heat shock protein family A (Hsp70) member 1A)
- RBBP7 (RB binding protein 7, chromatin remodeling factor)
- SLU7 (spliceosome associated SLU7)
- EEF1D (eukaryotic translation elongation factor 1 delta)
- CLPB (ClpB family mitochondrial disaggregase)
- HSBP1 (heat shock factor binding protein 1)
- ZFAND1 (zinc finger AN1-type containing 1)
- ANO1 (anoctamin 1)
- HMOX1 (heme oxygenase 1)
- PRKACA (protein kinase cAMP-activated catalytic subunit alpha)
- DNAJA2 (DnaJ heat shock protein family (Hsp40) member A2)
- FGF1 (fibroblast growth factor 1)
- HSP90AB1 (heat shock protein 90 alpha family class B member 1)
- BAG3 (BAG cochaperone 3)
- DNAJA4 (DnaJ heat shock protein family (Hsp40) member A4)
- TRPV4 (transient receptor potential cation channel subfamily V member 4)
- HIKESHI (heat shock protein nuclear import factor hikeshi)
- HSPA6 (heat shock protein family A (Hsp70) member 6)
- HSPA1B (heat shock protein family A (Hsp70) member 1B)
- HSP90AA1 (heat shock protein 90 alpha family class A member 1)
- HTRA2 (HtrA serine peptidase 2)
- IER5 (immediate early response 5)
- PDCD6 (programmed cell death 6)
- ATXN3 (ataxin 3)
- TRPV1 (transient receptor potential cation channel subfamily V member 1)
- MAPT (microtubule associated protein tau)
- IL1A (interleukin 1 alpha)
- HSF1 (heat shock transcription factor 1)
- VCP (valosin containing protein)
- YWHAE (tyrosine 3-monooxygenase/tryptophan 5-monooxygenase activation protein epsilon)
- SUMO1 (small ubiquitin like modifier 1)
- HDAC6 (histone deacetylase 6)
- HSBP1L1 (heat shock factor binding protein 1 like 1)
